RPS6KA5.MSK1 (ribosomal protein S6 kinase A5)
Homo sapiens, PTMsigDB

Category: kinase substrate sites from in vitro kinase-to-phosphosite screens

Substrates and sites (170):
- AARSD1: S174
- AFDN: S1774
- AKAP12: S266
- AMPD2: S87
- ANXA5 (annexin A5): T8
- APC: S2028
- ARFGAP1: S363; S345
- ARFGAP3: S323
- ARFIP2: S222
- ARHGAP39: S604
- ARHGAP5: S1195
- ARK2N (arkadia (RNF111) N-terminal like PKA signaling regulator 2N): S67
- ATF2 (activating transcription factor 2): S62
- ATP5F1A: T64
- ATP6V1G1: S68
- BRAF: S446
- C1orf226: S258
- CAMSAP2: S1286; S437
- CASC3: S10
- CAST: S449; S494
- CDK7: S164
- CEP170: S881
- CEP78: S644
- CIRBP: S163
- CMPK1: S180
- CNOT12: S1620; S1552; S1554; S920
- CNOT2: S242
- CRIP2: S115
- CRK: S41
- CTNNA1 (catenin alpha 1): S641; T658
- CTNND1: S244
- DDX10: S831
- DDX17: S492
- DDX19A: T467
- DDX20: T748
- DENND4C: S1278
- DIDO1: S1456
- DLGAP4: S434
- DUS3L: T273
- EBNA1BP2: S264
- EEF1D: S86; T125
- EIF3H: S290
- EIF5B: S183
- ERBIN: S1158
- FAF1: S582
- FKBP15: S946
- FNBP1: S431
- FXR2 (FMR1 autosomal homolog 2): S603
- GTF2F1: T156
- GTF3C1: S1865
- HDGFL2: S395
- HERC2: S2928
- HNRNPF: S265
- HNRNPK: S393
- HSPA4: S76
- HSPA4L (heat shock protein family A (Hsp70) member 4 like): S579
- HSPB1: S83
- INPPL1: S1176
- IRF2BP2: S455; S457
- IRF2BPL (interferon regulatory factor 2 binding protein like): S657
- JPT2: S45
- KGD4: S90
- KLC1: S524
- KPNA2: S55
- KRI1: S93
- KRT18: S93
- KSR1: T267
- LARP1: S550
- LIMCH1: S762
- LRPAP1: S247
- LRRFIP2: S18; S96
- LSR: S276
- LUZP1: S957
- MACF1: S5880
- MAGED2: S246
- MARK3: S42
- MCRIP2: S78; S82
- MDP1: S168
- METTL1: S27
- MIA3: S1706
- MLX: S44
- MMUT: S481
- MYO1E (myosin IE): S1002; S1009
- NCK1: S85
- NDRG1: S249
- NDRG3: T240
- NELFE: S131
- NHSL3: S161; T162
- NOL8: S228
- NOLC1: S88
- NSFL1C: S192
- NUCB1: S369
- NUDC: T145
- NUFIP2: S655
- NUP98: T687
- OFD1: S859
- OSBP: S190; S193
- OSTF1: S202
- PACS1: S528
- PANK2: S17
- PAWR: S162; T163
- PDAP1: S57
- PEBP1: S54
- PGM2L1 (phosphoglucomutase 2 like 1): S175
- PGM3: S64
- PHLDB2: S384; S387
- PIKFYVE: S307
- PKM: T95
- PKN2: T910
- PLCL2: T458
- PLEKHA5: S363
- PLIN3: S93
- POLR2M: S179
- PPIA: S51
- PPP1R11: S77
- PPP1R12A: S936; T637; T641
- PRDX2: S112
- PRKAR2A: T104
- PROSER2: T45
- PRPF40A: T921
- PRRC2A (proline rich coiled-coil 2A): S457; T1083
- PRRC2B: S1132
- PUM1: S683
- R3HDM1: S255
- RAB3GAP1: S340
- RANBP3: S58
- RBM14: S520
- RBM39: S314
- RBM7: S136
- RECQL4: S27
- RIC8A: T440
- RIF1: S1688
- RPL13: S106
- RPRD2: S1031
- RPS27: S11
- RPS28: S23
- RPS4X (ribosomal protein S4 X-linked): S204
- RPS6KA5 (ribosomal protein S6 kinase A5): S376; S381
- RREB1: S1167
- SBSPON: S100
- SEPHS1: S6
- SH3PXD2A: S845
- SLC7A5: S35
- SNRPE: S89
- SNX3: S72
- SQSTM1: S24
- SRRM2: S1099; S1101; T848
- SRSF10: S133
- SRSF2: S26
- SRSF3: S5
- SRSF6: S301; S299
- TBC1D25: S506
- TBC1D4: S588; S688
- TCF3: S530; T531
- TIMM8A: S94
- TMEM230: S24
- TPR: S135
- TRIM28: S471
- TRIP11 (thyroid hormone receptor interactor 11): S464
- TRIT1: S127
- UBAP2L: S845
- UBXN7: S280
- UCHL3: S126
- WASHC2C: S278
- XRCC6 (X-ray repair cross complementing 6): S477
- YAP1: S109; T110
- YBX3: S204; T286
- ZC3HC1: S354; T352
- ZFC3H1: S42
- ZRANB2: S307
